# peptide hormone secretion

Organism: Rattus norvegicus
Source: Gene Ontology annotations
Aspect: biological process
Evidence codes: IEA electronic annotation; ISO sequence orthology

The regulated release of a peptide hormone from a cell.

Genes annotated directly (7):
- Htt (huntingtin): acts upstream of or within, ISO
- Edn1 (endothelin 1): involved in, IEA; ISO
- Edn3 (endothelin 3): involved in, ISO
- Cpe (carboxypeptidase E): acts upstream of or within, ISO | involved in, IEA
- Exoc3l1 (exocyst complex component 3-like 1): involved in, ISO
- Smpd3 (sphingomyelin phosphodiesterase 3): acts upstream of or within, ISO
- Ghsr (growth hormone secretagogue receptor): involved in, IEA

Further genes annotated to more specific terms (78):
Acvr2b Adcyap1 Agt Anxa1 Aqp1 Cacna1c Cartpt Ccdc186 Cckar Cdk16 Cga Cltrn Cplx1 Cplx3 Cyb5r4 Dgat1 Ecrg4 Fam3a Fam3b Ffar1 Ffar4 Fkbp1b Fshb Fshr Ghrh
Glp1r Gpr119 Hmga1 Hnf1a Hnf1b Il1rn Il6 Ildr2 Jagn1 Lep Mafa Mc4r Myo5a Neurod1 Npff Park7 Pclo Pdx1 Prkaca Ptprn Ptprn2 Rab11b Rab11fip2 Rab11fip5 Rab1a
Rab3a Raf1 Rapgef4 Rbm4 Rims2 Selenot Slc16a10 Slc16a2 Slc18a2 Slc30a8 Smad2 Snap25 Snapin Snord33 Snord34 Snord35a Snx19 Stx1a Stxbp3 Syt13 Syt4 Syt7 Tacr2 Tor2a Trpv4
Ube2q1 Vgf Vip

Identifier: GO:0030072
Parent terms: is a peptide secretion; is a hormone secretion; is a nitrogen compound transport
Child terms with annotated genes: insulin secretion (63); vasopressin secretion (5); growth hormone secretion (5); ghrelin secretion (2); corticotropin secretion (1); glucagon secretion (1); somatostatin secretion (2); prolactin secretion (4); thyroid-stimulating hormone secretion (2)
